Emberiza bruniceps: curated Gene Ontology annotations
Source: UniProt-GOA
Evidence codes: ISS sequence or structural similarity

protein homodimerization activity (molecular function, GO:0042803)
- I3QKB6 (Rhodopsin): enables, ISS

light absorption (biological process, GO:0016037)
- I3QKB6: involved in, ISS

protein homotrimerization (biological process, GO:0070207)
- I3QKB6: involved in, ISS

photoreceptor outer segment (cellular component, GO:0001750)
- I3QKB6: located in, ISS (part of retina)
